Neoplasms
Homo sapiens, Enrichr library dbGaP

Set type: genes mapped to variants associated with a trait
Resource: http://www.ncbi.nlm.nih.gov/gap

Genes (9):
SH3GL2, FSTL5, NCOR2, RBFOX1, MGAT4A, IKZF2, CAPN6, PRDM16, MEGF11
